Organism: Homo sapiens
Source: Gene Ontology annotations
Aspect: cellular component
Further genes annotated only to more specific terms: 595
Evidence codes: EXP inferred from experiment; IBA biological aspect of ancestor; IC inferred by curator; IDA direct assay; IEA electronic annotation; IMP mutant phenotype; ISS sequence or structural similarity; NAS non-traceable author statement

Genes annotated directly (127):
- SLC30A9 (solute carrier family 30 member 9): located in, EXP PMID:34397090; IDA PMID:34716203; EXP PMID:35614220; IEA
- BID (BH3 interacting domain death agonist): located in, EXP PMID:14583606; EXP PMID:9727491; ISS; IEA
- REEP1 (receptor accessory protein 1): located in, EXP PMID:16826527; IEA
- ABCG2 (ATP binding cassette subfamily G member 2 (JR blood group)): located in, EXP PMID:23189181; IEA
- SLMAP (sarcolemma associated protein): located in, EXP PMID:19538755; IEA
- COX6A1 (cytochrome c oxidase subunit 6A1): located in, IDA PMID:30030519
- COQ8A (coenzyme Q8A): located in, EXP PMID:11888884; EXP PMID:25498144; EXP PMID:33988507; IEA
- SLC25A15 (solute carrier family 25 member 15): located in, EXP PMID:10369256; IEA
- ABCB8 (ATP binding cassette subfamily B member 8): located in, IDA PMID:9878413; IEA
- COX5B (cytochrome c oxidase subunit 5B): located in, IDA PMID:30030519
- C19orf12 (chromosome 19 open reading frame 12): located in, EXP PMID:21981780; IDA PMID:26136767; IEA
- OMA1 (OMA1 zinc metallopeptidase): located in, IDA PMID:20038677
- TMEM70 (transmembrane protein 70): is active in, IBA | located in, IDA PMID:18953340
- MT-CO3 (mitochondrially encoded cytochrome c oxidase III): located in, IDA PMID:30030519
- RARS2: located in, IMP PMID:30006346; IEA
- NDUFA2 (NADH:ubiquinone oxidoreductase subunit A2): located in, IDA PMID:17209039
- NEU4 (neuraminidase 4): located in, EXP PMID:15847605; EXP PMID:19797320; IEA
- MT-CO2 (mitochondrially encoded cytochrome c oxidase II): is active in, IBA | located in, IDA PMID:30030519
- SLC25A27 (solute carrier family 25 member 27): located in, IDA PMID:10025957
- NDUFA9 (NADH:ubiquinone oxidoreductase subunit A9): located in, IDA PMID:17209039
- MT-ND1 (mitochondrially encoded NADH dehydrogenase 1): located in, IDA PMID:17209039
- NDUFAB1 (NADH:ubiquinone oxidoreductase subunit AB1): located in, NAS PMID:10234612; ISS; IEA
- FKBP8 (FKBP prolyl isomerase 8): located in, EXP PMID:12510191; EXP PMID:18385096; IEA
- NDUFAF4 (NADH:ubiquinone oxidoreductase complex assembly factor 4): located in, IDA PMID:19463981
- COX8A (cytochrome c oxidase subunit 8A): located in, IDA PMID:30030519
- COX5A (cytochrome c oxidase subunit 5A): located in, IDA PMID:30030519
- TMEM14A (transmembrane protein 14A): is active in, IBA | located in, IDA PMID:21723035; IEA
- MFF: located in, IDA PMID:18353969
- HSD3B2 (hydroxy-delta-5-steroid dehydrogenase, 3 beta- and steroid delta-isomerase 2): located in, NAS PMID:1944309; IEA
- ETFDH (electron transfer flavoprotein dehydrogenase): located in, IDA PMID:12049629
- PLA2G4B (phospholipase A2 group IVB): located in, EXP PMID:16617059; IEA
- IFI6 (interferon alpha inducible protein 6): is active in, IBA | located in, IDA PMID:17823654
- ABCB10 (ATP binding cassette subfamily B member 10): located in, IDA PMID:10922475; IDA PMID:30765471; IEA
- SLC25A19 (solute carrier family 25 member 19): located in, EXP PMID:15539640; EXP PMID:27188525; EXP PMID:31506564; IEA
- NDUFA1 (NADH:ubiquinone oxidoreductase subunit A1): located in, IDA PMID:17209039
- TMX1 (thioredoxin related transmembrane protein 1): located in, EXP PMID:22045338; EXP PMID:27502484; EXP PMID:31304984; IEA
- COQ8B (coenzyme Q8B): located in, EXP PMID:24270420; EXP PMID:33988507; IEA
- AIFM2 (AIF family member 2, ferroptosis suppressor): is active in, IBA | located in, EXP PMID:11980907; EXP PMID:26689472; IEA
- IRGM (immunity related GTPase M): is active in, ISS | located in, ISS; IEA
- MAP1LC3B (microtubule associated protein 1 light chain 3 beta): located in, EXP PMID:25215947; EXP PMID:28017329; IEA
- ACADM (acyl-CoA dehydrogenase medium chain): located in, IDA PMID:16020546
- SLC22A4 (solute carrier family 22 member 4): located in, IDA PMID:16729965; IEA
- MT-CO1 (mitochondrially encoded cytochrome c oxidase I): located in, IDA PMID:30030519
- VDAC1 (voltage dependent anion channel 1): located in, IDA PMID:31015432
- COXFA4 (cytochrome c oxidase associated subunit FA4): located in, IDA PMID:30030519
- MAVS: is active in, IDA PMID:20451243 | located in, IDA (part of hepatocyte) PMID:20451243
- BECN1 (beclin 1): located in, EXP PMID:23878393; IEA
- SFXN3 (sideroflexin 3): located in, EXP PMID:30442778; IEA
- BOK (BCL2 family apoptosis regulator BOK): located in, IDA PMID:15868100; IDA PMID:27505430; IEA
- LRRK2 (leucine rich repeat kinase 2): located in, IDA PMID:22736029
- CEBPZOS (CEBPZ opposite strand): located in, EXP PMID:25002142; IEA
- BNIP1 (BCL2 interacting protein 1): located in, IDA PMID:21931693; IDA PMID:23896122; IEA
- ACAD11 (acyl-CoA dehydrogenase family member 11): located in, IDA PMID:21237683; IEA
- PLSCR3 (phospholipid scramblase 3): located in, EXP PMID:14573790; EXP PMID:17226776; EXP PMID:18491232; IEA
- AGK (acylglycerol kinase): located in, IDA PMID:15939762; IDA PMID:16269826
- ALPL (alkaline phosphatase, biomineralization associated): is active in, ISS; IEA | located in, ISS; IEA
- CALM3 (calmodulin 3): colocalizes with, IEA
- GHITM (growth hormone inducible transmembrane protein): located in, IDA PMID:25764978
- SLC9B2 (solute carrier family 9 member B2): located in, IDA PMID:18508966; ISS; IEA
- SLC39A9 (solute carrier family 39 member 9): located in, IDA PMID:25014355
- FECH (ferrochelatase): located in, IDA PMID:30765471
- ASPNAT (aspartate N-acetyltransferase): is active in, IBA | located in, IDA PMID:19524112; IDA PMID:20385109; IEA
- TRAK1 (trafficking kinesin protein 1): located in, EXP PMID:24995978; IEA
- ATP5MJ: located in, EXP PMID:24330338; IEA
- FAM162A (family with sequence similarity 162 member A): located in, EXP PMID:15082785; EXP PMID:16698020; IEA
- SLC29A3 (solute carrier family 29 member 3): located in, EXP PMID:19164483; IEA
- SMIM30: is active in, IBA | located in, IDA PMID:37656786; IEA
- RNF144B (ring finger protein 144B): is active in, IBA | located in, IDA PMID:20300062; IEA
- PLA2G4C (phospholipase A2 group IVC): located in, IDA PMID:15944408; IDA PMID:19501189; IEA
- RCC1L (RCC1 like): located in, IDA PMID:27667664; IDA PMID:28608466; IDA PMID:28746876; IEA
- SLC25A48 (solute carrier family 25 member 48): located in, EXP PMID:38977856; EXP PMID:39084256; IEA
- NDUFS3 (NADH:ubiquinone oxidoreductase core subunit S3): located in, IDA PMID:17209039
- STX17 (syntaxin 17): located in, EXP PMID:23217709; EXP PMID:28504273
- COX6C (cytochrome c oxidase subunit 6C): located in, IDA PMID:30030519
- FLVCR2 (FLVCR choline and putative heme transporter 2): located in, IDA PMID:32973183; IEA
- VRK2 (VRK serine/threonine kinase 2): located in, EXP PMID:16704422; IDA PMID:18286207; IEA
- SLC25A2 (solute carrier family 25 member 2): located in, EXP PMID:12948741; IEA
- TRAF3IP3 (TRAF3 interacting protein 3): located in, IDA PMID:31390091
- COX6B1 (cytochrome c oxidase subunit 6B1): located in, IDA PMID:30030519
- COX4I1 (cytochrome c oxidase subunit 4I1): located in, IDA PMID:30030519; IEA
- TAFAZZIN (tafazzin, phospholipid-lysophospholipid transacylase): is active in, IBA | located in, EXP PMID:29129703; IEA
- IKBKE (inhibitor of nuclear factor kappa B kinase subunit epsilon): located in, IMP PMID:16876765
- SELENON (selenoprotein N): is active in, IEA
- SLC8B1 (solute carrier family 8 member B1): located in, IDA PMID:23056385
- COX7B (cytochrome c oxidase subunit 7B): located in, IDA PMID:30030519
- ACADVL (acyl-CoA dehydrogenase very long chain): located in, IDA PMID:16020546; IEA
- DARS2: located in, IMP PMID:30006346; IDA PMID:40814755; IEA
- COX7C (cytochrome c oxidase subunit 7C): located in, IDA PMID:30030519
- NGRN (neugrin, neurite outgrowth associated): located in, IDA PMID:27667664; IEA
- PGAM5: is active in, IEA
- UBIAD1 (UbiA prenyltransferase domain containing 1): located in, EXP PMID:20505825; IEA
- ABCB7 (ATP binding cassette subfamily B member 7): located in, IDA PMID:30765471
- YWHAE (tyrosine 3-monooxygenase/tryptophan 5-monooxygenase activation protein epsilon): is active in, IC PMID:22607805
- ACAD9 (acyl-CoA dehydrogenase family member 9): located in, IDA PMID:16020546; IEA
- CYB5R3 (cytochrome b5 reductase 3): located in, IDA PMID:9639531
- RNF5 (ring finger protein 5): located in, EXP PMID:19285439; IEA
- IFI27 (interferon alpha inducible protein 27): is active in, IBA | located in, IDA PMID:18330707; EXP PMID:27673746; IDA PMID:27673746; EXP PMID:36426955; 1 more
- TUG1 (taurine up-regulated 1): located in, EXP PMID:32894169; IEA
- COX7A2 (cytochrome c oxidase subunit 7A2): is active in, IBA | located in, IDA PMID:30030519
- CRLS1 (cardiolipin synthase 1): is active in, ISS
- MICU1: located in, IDA PMID:23101630
- PPOX (protoporphyrinogen oxidase): located in, IMP PMID:7713909
- ANTKMT (adenine nucleotide translocase lysine methyltransferase): located in, EXP PMID:31213526; IEA
- IFI27L2 (interferon alpha inducible protein 27 like 2): is active in, IBA | located in, IDA PMID:27673746; IEA
- PLEKHN1 (pleckstrin homology domain containing N1): is active in, IBA | located in, IDA PMID:18191643; IDA PMID:29180010; IEA
- NDUFA6 (NADH:ubiquinone oxidoreductase subunit A6): located in, IDA PMID:17209039
- ATP5MK: located in, EXP PMID:21345788; EXP PMID:29917077; IEA
- OXA1L: located in, IDA PMID:17936786; IDA PMID:20601428
- DEGS1 (delta 4-desaturase, sphingolipid 1): located in, EXP PMID:19647031; EXP PMID:30620338; IEA
- SLC25A1 (solute carrier family 25 member 1): is active in, IMP PMID:39881208
- TMEM126B (transmembrane protein 126B): located in, EXP PMID:24191001; IEA
- TMX2 (thioredoxin related transmembrane protein 2): located in, EXP PMID:22045338; EXP PMID:31735293; IEA
- NDUFA13 (NADH:ubiquinone oxidoreductase subunit A13): located in, IDA PMID:17209039
- FLVCR1 (FLVCR choline and heme transporter 1): located in, EXP PMID:23187127; IEA
- ABCD1 (ATP binding cassette subfamily D member 1): located in, IDA PMID:16946495; IEA
- TOMM70: is active in, IDA PMID:20628368
- AFG1L (AFG1 like ATPase): located in, IDA PMID:26759378; IEA
- NDUFB6 (NADH:ubiquinone oxidoreductase subunit B6): located in, IDA PMID:17209039
- PRKCA (protein kinase C alpha): located in, EXP PMID:9738012; IEA
- VDAC2 (voltage dependent anion channel 2): located in, IDA PMID:31015432
- VPS13A (vacuolar protein sorting 13 homolog A): located in, IDA PMID:30093493; IDA PMID:30709847
- CLU (clusterin): located in, EXP PMID:16113678; EXP PMID:17689225; IEA
- ATP5F1B (ATP synthase F1 subunit beta): located in, IDA PMID:8006588
- LYRM7 (LYR motif containing 7): located in, IDA PMID:23168492
- ATPSCKMT (ATP synthase c subunit lysine N-methyltransferase): located in, EXP PMID:30530489; IEA
- TMEM14C (transmembrane protein 14C): is active in, IBA | located in, IEA
- BNIP3 (BCL2 interacting protein 3): located in, IDA PMID:10891486; IMP PMID:9396766; IEA

Genes annotated directly: is active in, IBA (11):
COX7A1, COX7A2L, COX7A2P2, IFI27L1, OPA1, SDHB, SLC25A28, SLC25A37, TMEM14B, TMEM14DP, TMEM14EP

Genes annotated directly: located in, ISS; IEA (19):
- BLTP1 (bridge-like lipid transfer protein family member 1)
- CYP27C1 (cytochrome P450 family 27 subfamily C member 1)
- CANX (calnexin)
- PLAAT3 (phospholipase A and acyltransferase 3)
- ZDHHC8 (zDHHC palmitoyltransferase 8)
- SLC25A33 (solute carrier family 25 member 33)
- SORD (sorbitol dehydrogenase)
- ATXN3 (ataxin 3)
- GSDMD (gasdermin D)
- ABHD6 (abhydrolase domain containing 6, acylglycerol lipase)
- KIF28P (kinesin family member 28, pseudogene)
- BLTP2 (bridge-like lipid transfer protein family member 2)
- TMCO1 (transmembrane and coiled-coil domains 1)
- TMEM135 (transmembrane protein 135)
- SLC22A3 (solute carrier family 22 member 3)
- SLC25A44 (solute carrier family 25 member 44)
- OGT (O-linked N-acetylglucosamine (GlcNAc) transferase)
- GPER1 (G protein-coupled estrogen receptor 1)
- BIK (BCL2 interacting killer)

Genes annotated directly: located in, ISS (5):
- SLC25A4 (solute carrier family 25 member 4)
- FZD9 (frizzled class receptor 9)
- ATCAY (ATCAY kinesin light chain interacting caytaxin)
- OGDH (oxoglutarate dehydrogenase)
- AQP8 (aquaporin 8)

Genes annotated directly: located in, IEA (55):
HIGD2A, UCP2, HSD3B1, ATP5MC2, TIMMDC1, ACADL, GABBR1, TIMM21, DMPK, RAB7A, COX4I2, LETMD1, SERAC1, BAK1, PLN, SLC27A3, COX10, GRAMD4, CARD19, CFL1, BCL2L13, RAB11FIP5, ATP5MC3, UQCRFS1P1, STARD13,
LYN, BCL2, TSPO, COX16, NRP1, NRGN, CCDC90B, ATP5MC1, LETM2, BCL2L2, MAPK8IP1, PNPLA8, ATP5MGL, CYP27B1, HKDC1, BAX, PEMT, UQCRFS1, BCL2L1, HTRA2, KMO, MT-ATP8, SLC25A20, SMCP, HIGD1A,
ALDH18A1, ELK1, ATG9A, SLC25A45, RHBDD1

Complexes and other annotated entities (2):
- ABCB10 (ATP binding cassette subfamily B member 10): located in, IDA PMID:10922475; IDA PMID:30765471; IEA
- Mitochondrial respiratory chain complex IV: located in, IDA PMID:30030519

GO term: mitochondrial membrane
Either of the lipid bilayers that surround the mitochondrion and form the mitochondrial envelope.
Identifier: GO:0031966
Parent terms: is a organelle membrane; part of mitochondrial envelope
Child terms with annotated genes: mitochondrial outer membrane (243); mitochondrial inner membrane (521)
